Organism: Rattus norvegicus
Source: Gene Ontology annotations
Aspect: biological process
Evidence codes: IBA biological aspect of ancestor; IDA direct assay; IMP mutant phenotype; ISO sequence orthology

Genes annotated directly (6):
- Npy (neuropeptide Y): involved in, ISO
- Adcyap1 (adenylate cyclase activating polypeptide 1): involved in, IDA PMID:17660849
- Sct (secretin): involved in, IDA PMID:11123201; IBA
- Gal (galanin and GMAP prepropeptide): involved in, ISO
- Cckbr (cholecystokinin B receptor): involved in, IMP PMID:19959964
- Cckar (cholecystokinin A receptor): involved in, IMP PMID:19959964

GO term: positive regulation of somatostatin secretion
Any process that increases the rate, frequency, extent of the regulated release of somatostatin from secretory granules in the D cells of the pancreas.
Identifier: GO:0090274
Parent terms: is a regulation of somatostatin secretion; is a positive regulation of peptide hormone secretion
Regulates: positively regulates somatostatin secretion
